Organism: Homo sapiens
Source: Enrichr library PFOCR Pathways 2023
Set type: genes read from a pathway figure of a published paper
Resource: https://pfocr.wikipathways.org/

Genes (13):
PDCD4 OTP BAX RIN1 BAD FOXO1 TIAM1 CDC42 PTEN RAC1 MTOR MDM2 RALGDS

Gene list: PMC8041604 F4
Study: PMC8041604
